Colon_Ivanov07_10genes
Homo sapiens, GeneSigDB

Table 1b. Reduction of the candidate gene list from Table 1a after additional filtering using GCRMA normalized data The signal log ratios (SLRs) are generated from the pairwise subtraction between signal log values after GCRMA normalization using 'gcrma' library from Bioconductor (www.bioconductor.org).

Tissue: Colon
Study organism: Human
Platform: affy_U133Plus2
Source paper: PMID 17086209, Table1b1

Genes (9):
FXR1, TGFBR2, ZNF703, ESRP1, CRYBB2, SHROOM3, HOXA3, MARCKS, MAP1S
